Set: myoz1
Species: Homo sapiens
Database: Harmonizome dataset GeneRIF Biological Term Annotations
Description: myozenin 1. The protein encoded by this gene is primarily expressed in the skeletal muscle, and belongs to the myozenin family. Members of this family function as calcineurin-interacting proteins that help tether calcineurin to the sarcomere of cardiac and skeletal muscle. They play an important role in modulation of calcineurin signaling. [provided by RefSeq, Apr 2012] (NCBI Entrez Gene Database, 58529)
Set type: biological term
Association: gene-biological term associations from literature-supported statements describing functions of genes
Measurement: association by literature curation

Genes (3):
PDLIM3 MYOZ1 MYOZ2
